Organism: Rattus norvegicus
Source: Gene Ontology annotations
Aspect: molecular function
Evidence codes: IBA biological aspect of ancestor; IDA direct assay; IEA electronic annotation; IMP mutant phenotype; ISO sequence orthology

Genes annotated directly (9):
- Adrb1 (adrenoceptor beta 1): enables, ISO
- Kctd8 (potassium channel tetramerization domain containing 8): enables, IDA PMID:20400944; IMP PMID:20400944; IBA
- Gabrb1 (gamma-aminobutyric acid type A receptor subunit beta1): enables, IEA; ISO
- Kctd12 (potassium channel tetramerization domain containing 12): enables, IBA; ISO
- Gabbr1 (gamma-aminobutyric acid type B receptor subunit 1): enables, IEA; ISO
- Lrrc15 (leucine rich repeat containing 15): enables, ISO
- Kctd12b (potassium channel tetramerization domain containing 12b): enables, IBA; IEA
- Kctd16 (potassium channel tetramerization domain containing 16): enables, IDA PMID:20400944; IMP PMID:20400944
- Grm1 (glutamate metabotropic receptor 1): enables, ISO

Further genes annotated to more specific terms (6):
Chrm1, Chrm2, Chrm3, Chrm4, Chrm5, Gpr158

GO term: G protein-coupled neurotransmitter receptor activity
Combining with a neurotransmitter and transmitting the signal across the membrane by activating an associated G-protein; promotes the exchange of GDP for GTP on the alpha subunit of a heterotrimeric G-protein complex.
Identifier: GO:0099528
Synonyms: G-protein coupled neurotransmitter receptor activity
Parent terms: is a G protein-coupled receptor activity; is a neurotransmitter receptor activity
Child terms with annotated genes: G protein-coupled acetylcholine receptor activity (5); G protein-coupled glycine receptor activity (1)
